microRNA set: TBCB
Species: Homo sapiens
Database: miEAA, NPInter mature

microRNAs (52):
- hsa-miR-1249-3p
- hsa-miR-1252-5p
- hsa-miR-1255a
- hsa-miR-1255b-5p
- hsa-miR-1257
- hsa-miR-153-3p
- hsa-miR-155-3p
- hsa-miR-182-3p
- hsa-miR-183-3p
- hsa-miR-1909-3p
- hsa-miR-193b-3p
- hsa-miR-224-3p
- hsa-miR-28-3p
- hsa-miR-29b-2-5p
- hsa-miR-30a-3p
- hsa-miR-3128
- hsa-miR-3129-5p
- hsa-miR-3139
- hsa-miR-3148
- hsa-miR-3160-3p
- hsa-miR-3163
- hsa-miR-3170
- hsa-miR-3184-5p
- hsa-miR-324-3p
- hsa-miR-326
- hsa-miR-328-3p
- hsa-miR-330-3p
- hsa-miR-331-3p
- hsa-miR-339-5p
- hsa-miR-371a-3p
- hsa-miR-373-3p
- hsa-miR-423-3p
- hsa-miR-4282
- hsa-miR-4298
- hsa-miR-4314
- hsa-miR-486-3p
- hsa-miR-513c-5p
- hsa-miR-514b-3p
- hsa-miR-518a-3p
- hsa-miR-522-3p
- hsa-miR-527
- hsa-miR-548c-3p
- hsa-miR-551b-3p
- hsa-miR-586
- hsa-miR-615-3p
- hsa-miR-616-3p
- hsa-miR-627-5p
- hsa-miR-629-3p
- hsa-miR-708-3p
- hsa-miR-888-3p
- hsa-miR-921
- hsa-miR-924
